Disease: Congenital disorder of glycosylation type 1q
Species: Homo sapiens
Database: DisGeNET, curated associations
UMLS: C4317224
Class: Disease or Syndrome

Associated genes (8):
- SRD5A3 (steroid 5 alpha-reductase 3): score 0.70; CTD, GENOMICS_ENGLAND, ORPHANET; 5 papers
- MPI (mannose phosphate isomerase): score 0.30; GENOMICS_ENGLAND; 1 papers
- PMM2 (phosphomannomutase 2): score 0.30; GENOMICS_ENGLAND; 1 papers
- MOGS (mannosyl-oligosaccharide glucosidase): score 0.30; GENOMICS_ENGLAND; 0 papers
- DPM1 (dolichyl-phosphate mannosyltransferase subunit 1, catalytic): score 0.30; GENOMICS_ENGLAND; 1 papers
- MPDU1 (mannose-P-dolichol utilization defect 1): score 0.30; GENOMICS_ENGLAND; 1 papers
- SLC35A1 (solute carrier family 35 member A1): score 0.30; GENOMICS_ENGLAND; 1 papers
- DOLK (dolichol kinase): score 0.30; GENOMICS_ENGLAND; 1 papers
